Set: Proximal symphalangism ORPHA:3250
Species: Homo sapiens
Database: Enrichr library Orphanet Augmented 2021
Set type: genes associated with a disease
Resource: http://www.orphadata.org/

Genes (102):
- AC004231
- AC009237
- AC009238
- ACTN1 (actinin alpha 1)
- ADAM12 (ADAM metallopeptidase domain 12)
- ADAMTS6 (ADAM metallopeptidase with thrombospondin type 1 motif 6)
- ADAMTSL1 (ADAMTS like 1)
- AFAP1 (actin filament associated protein 1)
- AK5 (adenylate kinase 5)
- AKR1B1 (aldo-keto reductase family 1 member B)
- AMIGO2 (adhesion molecule with Ig like domain 2)
- ANKRD1 (ankyrin repeat domain 1)
- APCDD1L (APC down-regulated 1 like)
- ARSJ (arylsulfatase family member J)
- AXL (AXL receptor tyrosine kinase)
- BDNF (brain derived neurotrophic factor)
- C11orf68 (chromosome 11 open reading frame 68)
- CCBE1 (collagen and calcium binding EGF domains 1)
- CCDC80 (coiled-coil domain containing 80)
- CCIN (calicin)
- CDC42EP3 (CDC42 effector protein 3)
- CDK15 (cyclin dependent kinase 15)
- CKAP4 (cytoskeleton associated protein 4)
- CLMP (CXADR like cell adhesion molecule)
- CMKLR2 (chemerin chemokine-like receptor 2)
- CNPY4 (canopy FGF signaling regulator 4)
- COL13A1 (collagen type XIII alpha 1 chain)
- COL8A1 (collagen type VIII alpha 1 chain)
- CPA4 (carboxypeptidase A4)
- CTF1 (cardiotrophin 1)
- DKK1 (dickkopf Wnt signaling pathway inhibitor 1)
- DSEL (dermatan sulfate epimerase like)
- EFEMP2 (EGF-like fibulin extracellular matrix protein 2)
- EMP3 (epithelial membrane protein 3 (MAM blood group))
- FBN2 (fibrillin 2)
- FGF5 (fibroblast growth factor 5)
- FOXC2 (forkhead box C2)
- FOXL1 (forkhead box L1)
- FST (follistatin)
- FZD2 (frizzled class receptor 2)
- GDF5 (growth differentiation factor 5)
- GDF6 (growth differentiation factor 6)
- GLIS1 (GLIS family zinc finger 1)
- GNG11 (G protein subunit gamma 11)
- GPX8 (glutathione peroxidase 8 (putative))
- HACD1 (3-hydroxyacyl-CoA dehydratase 1)
- HAS2 (hyaluronan synthase 2)
- IFNWP19 (interferon omega 1 pseudogene 19)
- IGFBP6 (insulin like growth factor binding protein 6)
- IKBIP (IKBKB interacting protein)
- IL11 (interleukin 11)
- ITGA5 (integrin subunit alpha 5)
- ITGB1 (integrin subunit beta 1)
- KLF17P2 (KLF17 pseudogene 2)
- KRT34 (keratin 34)
- LAYN (layilin)
- LGALS1 (galectin 1)
- LOX (lysyl oxidase)
- LOXL1 (lysyl oxidase like 1)
- LOXL2 (lysyl oxidase like 2)
- MARCHF4 (membrane associated ring-CH-type finger 4)
- MGARP (mitochondria localized glutamic acid rich protein)
- MRC2 (mannose receptor C-type 2)
- MSRB3 (methionine sulfoxide reductase B3)
- MXRA7 (matrix remodeling associated 7)
- MYPN (myopalladin)
- NEXN (nexilin F-actin binding protein)
- NGF (nerve growth factor)
- NLRP10 (NLR family pyrin domain containing 10)
- NOG (noggin)
- P3H1 (prolyl 3-hydroxylase 1)
- P3H4 (prolyl 3-hydroxylase family member 4 (inactive))
- PDLIM7 (PDZ and LIM domain 7)
- PLIN3 (perilipin 3)
- PRAF2 (PRA1 domain family member 2)
- PRR16 (proline rich 16)
- PSG5 (pregnancy specific beta-1-glycoprotein 5)
- PTX3 (pentraxin 3)
- RAB34 (RAB34, member RAS oncogene family)
- RECK (reversion inducing cysteine rich protein with kazal motifs)
- RIN1 (Ras and Rab interactor 1)
- RPL29P19 (ribosomal protein L29 pseudogene 19)
- RPSAP52 (ribosomal protein SA pseudogene 52)
- RTL3 (retrotransposon Gag like 3)
- SERPINE1 (serpin family E member 1)
- SERPINE2 (serpin family E member 2)
- SLC39A13 (solute carrier family 39 member 13)
- SLC66A1LP (solute carrier family 66 member 1 like, pseudogene)
- SMURF2 (SMAD specific E3 ubiquitin protein ligase 2)
- SPEG (striated muscle enriched protein kinase)
- SPOCD1 (SPOC domain containing 1)
- SYDE1 (synapse defective Rho GTPase activating protein 1)
- TGFB1I1 (transforming growth factor beta 1 induced transcript 1)
- TMEM158 (transmembrane protein 158)
- TPM2 (tropomyosin 2)
- TRAM2 (translocation associated membrane protein 2)
- TSPAN5 (tetraspanin 5)
- TWIST2 (twist family bHLH transcription factor 2)
- VEGFC (vascular endothelial growth factor C)
- VGLL3 (vestigial like family member 3)
- VIM (vimentin)
- WNT5B (Wnt family member 5B)
